Organism: Saccharomyces cerevisiae S288C
Source: Saccharomyces Genome Database phenotype annotations

Genes whose perturbation gives this phenotype (35):
- POP1 (ribonuclease P/MRP protein subunit POP1): null, heterozygous diploid, systematic mutation set PMID:14718172
- ARC19 (Arc19p): null, heterozygous diploid, systematic mutation set PMID:14718172
- GFA1 (glutamine--fructose-6-phosphate transaminase (isomerizing) GFA1): null, heterozygous diploid, systematic mutation set PMID:14718172
- TIM18 (Tim18p): null, heterozygous diploid, systematic mutation set PMID:14718172
- RIT1 (tRNA A64-2'-O-ribosylphosphate transferase): null, heterozygous diploid, systematic mutation set PMID:14718172
- MDM12 (ERMES complex subunit MDM12): null, heterozygous diploid, systematic mutation set PMID:14718172
- POP4 (RNase P/RNase MRP complex subunit): null, heterozygous diploid, systematic mutation set PMID:14718172
- BUD32 (serine/threonine protein kinase BUD32): null, heterozygous diploid, systematic mutation set PMID:14718172
- MOT1 (DNA-binding ATPase): null, heterozygous diploid, systematic mutation set PMID:14718172
- CIR2 (electron-transferring-flavoprotein dehydrogenase): null, heterozygous diploid, systematic mutation set PMID:14718172
- NEL1 (GTPase-activating protein NEL1): null, heterozygous diploid, systematic mutation set PMID:14718172
- RPO31 (DNA-directed RNA polymerase III core subunit RPO31): null, heterozygous diploid, systematic mutation set PMID:14718172
- SDH4 (succinate dehydrogenase membrane anchor subunit SDH4): null, heterozygous diploid, systematic mutation set PMID:14718172
- FHN1 (Fhn1p): null, heterozygous diploid, systematic mutation set PMID:14718172
- GPB2 (Gpb2p): null, heterozygous diploid, systematic mutation set PMID:14718172
- YOL037C: null, heterozygous diploid, systematic mutation set PMID:14718172
- UBP13 (ubiquitin-specific protease UBP13): null, heterozygous diploid, systematic mutation set PMID:14718172
- SDO1 (guanine nucleotide exchange factor SDO1): null, heterozygous diploid, systematic mutation set PMID:14718172
- SIN3 (transcriptional regulator SIN3): null, heterozygous diploid, systematic mutation set PMID:14718172
- YRB2 (Yrb2p): null, heterozygous diploid, systematic mutation set PMID:14718172
- PRS4 (ribose phosphate diphosphokinase subunit PRS4): null, heterozygous diploid, systematic mutation set PMID:14718172
- MAP2 (methionine aminopeptidase): null, heterozygous diploid, systematic mutation set PMID:14718172
- YJL182C: null, heterozygous diploid, systematic mutation set PMID:14718172
- GCD1 (translation initiation factor eIF2B subunit gamma): null, heterozygous diploid, systematic mutation set PMID:14718172
- ARR2 (Arr2p): null, heterozygous diploid, systematic mutation set PMID:14718172
- PUN1 (Pun1p): null, heterozygous diploid, systematic mutation set PMID:14718172
- TSC10 (3-dehydrosphinganine reductase): null, heterozygous diploid, systematic mutation set PMID:14718172
- DIA4 (putative serine--tRNA ligase DIA4): null, heterozygous diploid, systematic mutation set PMID:14718172
- GCD2 (translation initiation factor eIF2B subunit delta): null, heterozygous diploid, systematic mutation set PMID:14718172
- NAM8 (Nam8p): null, heterozygous diploid, systematic mutation set PMID:14718172
- ATG39 (Atg39p): null, heterozygous diploid, systematic mutation set PMID:14718172
- MRP21 (mitochondrial 37S ribosomal protein bS21m MRP21): null, heterozygous diploid, systematic mutation set PMID:14718172
- YJL218W (acetyltransferase): null, heterozygous diploid, systematic mutation set PMID:14718172
- NAB3 (Nab3p): null, heterozygous diploid, systematic mutation set PMID:14718172
- TRK1 (Trk1p): null, heterozygous diploid, systematic mutation set PMID:14718172

Phenotype: resistance to chemicals: decreased (nalidixic acid)
Parent terms: is a resistance to chemicals: decreased
